# CG9895 (uncharacterized protein)

Organism: Drosophila melanogaster
Source: TFLink, small-scale evidence

Targets (3):
- en (engrailed): electrophoretic mobility shift assay [REDfly]; PMID 16155187, 20965965
- Hand (hand): electrophoretic mobility shift assay [REDfly]; PMID 20965965, 17511863
- Ubx (Ultrabithorax): electrophoretic mobility shift assay [REDfly]; PMID 16155187, 20965965
